resistance to chemicals: decreased (arsenate ion 2 mM))
Saccharomyces cerevisiae S288C, Saccharomyces Genome Database phenotype annotations

Parent terms: is a resistance to chemicals: decreased

Genes whose perturbation gives this phenotype (6):
- ARR1 (Arr1p): null, classical genetics PMID:20737431
- BCK1 (mitogen-activated protein kinase kinase kinase BCK1): null, classical genetics PMID:20737431
- TUS1 (Rho family guanine nucleotide exchange factor TUS1): null, classical genetics PMID:20737431
- ROM2 (Rho family guanine nucleotide exchange factor ROM2): null, classical genetics PMID:20737431
- SLT2 (mitogen-activated serine/threonine-protein kinase SLT2): null, classical genetics PMID:20737431
- WSC3 (Wsc3p): null, classical genetics PMID:20737431
